# serotonin secretion by mast cell

Organism: Macaca mulatta
Source: Gene Ontology annotations
Aspect: biological process
Evidence codes: IEA electronic annotation

The regulated release of serotonin by a mast cell or group of mast cells.

Genes annotated directly (1):
- SLC18A2 (solute carrier family 18 member A2): involved in, IEA

Identifier: GO:0002552
Parent terms: is a serotonin secretion involved in inflammatory response; is a establishment of localization in cell; is a exocytic process; part of mast cell degranulation
